resistance to chemicals: increased ((R)-(+)-alpha-terpineol)
Saccharomyces cerevisiae S288C, Saccharomyces Genome Database phenotype annotations

Parent terms: is a resistance to chemicals: increased

Genes whose perturbation gives this phenotype (1):
- MID2 (Mid2p): null, classical genetics PMID:17397109
